Gene set: Regulation of Primary Metabolic Process (GO:0080090)
Species: Homo sapiens
Database: Enrichr library GO Biological Process 2026
Set type: genes annotated to a Gene Ontology biological process
Resource: http://www.geneontology.org/

Genes (115):
- RRP1B (ribosomal RNA processing 1B)
- PTBP2 (polypyrimidine tract binding protein 2)
- ENY2 (ENY2 transcription and export complex 2 subunit)
- RBM20 (RNA binding motif protein 20)
- RBM38 (RNA binding motif protein 38)
- CNDP1 (carnosine dipeptidase 1)
- ZNF326 (zinc finger protein 326)
- RBMY1C (RNA binding motif protein Y-linked family 1 member C)
- PLPP1 (phospholipid phosphatase 1)
- PSAPL1 (prosaposin like 1)
- FGFR4 (fibroblast growth factor receptor 4)
- CCNL2 (cyclin L2)
- RXRA (retinoid X receptor alpha)
- ATXN7L3 (ataxin 7 like 3)
- SF3B3 (splicing factor 3b subunit 3)
- C1QTNF2 (C1q and TNF related 2)
- HNRNPL (heterogeneous nuclear ribonucleoprotein L)
- CCNL1 (cyclin L1)
- MBNL1 (muscleblind like splicing regulator 1)
- ESRP2 (epithelial splicing regulatory protein 2)
- AFF2 (ALF transcription elongation factor 2)
- MBNL2 (muscleblind like splicing regulator 2)
- CCAR2 (cell cycle and apoptosis regulator 2)
- ILDR2 (immunoglobulin like domain containing receptor 2)
- CLK2 (CDC like kinase 2)
- ESRP1 (epithelial splicing regulatory protein 1)
- APOE (apolipoprotein E)
- TADA3 (transcriptional adaptor 3)
- HNRNPH2 (heterogeneous nuclear ribonucleoprotein H2)
- METTL4 (methyltransferase 4, N6-adenosine)
- ID2 (inhibitor of DNA binding 2)
- MACROH2A1 (macroH2A.1 histone)
- BBS4 (Bardet-Biedl syndrome 4)
- CLK4 (CDC like kinase 4)
- PQBP1 (polyglutamine binding protein 1)
- RBM12B (RNA binding motif protein 12B)
- LACTB (lactamase beta)
- FABP1 (fatty acid binding protein 1)
- TAF5L (TATA-box binding protein associated factor 5 like)
- SUPT3H (SPT3 homolog, SAGA and STAGA complex component)
- ANGPTL8 (angiopoietin like 8)
- EDF1 (endothelial differentiation related factor 1)
- RNF213 (ring finger protein 213)
- ADIPOR1 (adiponectin receptor 1)
- HNRNPH1 (heterogeneous nuclear ribonucleoprotein H1)
- GRSF1 (G-rich RNA sequence binding factor 1)
- CLK3 (CDC like kinase 3)
- TREM2 (triggering receptor expressed on myeloid cells 2)
- SGF29 (SAGA complex associated factor 29)
- PLCG2 (phospholipase C gamma 2)
- TM6SF2 (transmembrane 6 superfamily member 2)
- ATXN7 (ataxin 7)
- PRX (periaxin)
- TAF6L (TATA-box binding protein associated factor 6 like)
- TARBP2 (TARBP2 subunit of RISC loading complex)
- KAT2B (lysine acetyltransferase 2B)
- TRA2B (transformer 2 beta homolog)
- KAT2A (lysine acetyltransferase 2A)
- GPS2 (G protein pathway suppressor 2)
- IRS2 (insulin receptor substrate 2)
- SSH1 (slingshot protein phosphatase 1)
- FASTK (Fas activated serine/threonine kinase)
- SIRT6 (sirtuin 6)
- SUPT7L (SPT7 like, STAGA complex subunit gamma)
- PTBP1 (polypyrimidine tract binding protein 1)
- MYOD1 (myogenic differentiation 1)
- HNF4A (hepatocyte nuclear factor 4 alpha)
- TRRAP (transformation/transcription domain associated protein)
- PSAP (prosaposin)
- SRSF1 (serine and arginine rich splicing factor 1)
- CDK11A (cyclin dependent kinase 11A)
- TAF10 (TATA-box binding protein associated factor 10)
- ILDR1 (immunoglobulin like domain containing receptor 1)
- HNRNPH3 (heterogeneous nuclear ribonucleoprotein H3)
- TADA2B (transcriptional adaptor 2B)
- HNRNPA1 (heterogeneous nuclear ribonucleoprotein A1)
- USP22 (ubiquitin specific peptidase 22)
- ABCA7 (ATP binding cassette subfamily A member 7)
- ZNF638 (zinc finger protein 638)
- CELF1 (CUGBP Elav-like family member 1)
- SUPT20H (SPT20 homolog, SAGA complex component)
- PTBP3 (polypyrimidine tract binding protein 3)
- HNRNPLL (heterogeneous nuclear ribonucleoprotein L like)
- HNRNPF (heterogeneous nuclear ribonucleoprotein F)
- KHDRBS1 (KH RNA binding domain containing, signal transduction associated 1)
- AKAP17A (A-kinase anchoring protein 17A)
- LDLR (low density lipoprotein receptor)
- PRKRA (protein activator of interferon induced protein kinase EIF2AK2)
- BRDT (bromodomain testis associated)
- NCOA2 (nuclear receptor coactivator 2)
- MBNL3 (muscleblind like splicing regulator 3)
- NR1D1 (nuclear receptor subfamily 1 group D member 1)
- SNRNP70 (small nuclear ribonucleoprotein U1 subunit 70)
- CLK1 (CDC like kinase 1)
- FUS (FUS DNA/RNA binding protein)
- ZFP92 (ZFP92 zinc finger protein)
- AHNAK (AHNAK nucleoprotein)
- SF3B5 (splicing factor 3b subunit 5)
- SON (SON DNA and RNA binding protein)
- ZC3H10 (zinc finger CCCH-type containing 10)
- TADA1 (transcriptional adaptor 1)
- SRRM4 (serine/arginine repetitive matrix 4)
- RUBCNL (rubicon like autophagy enhancer)
- FAM50A (family with sequence similarity 50 member A)
- OPA3 (outer mitochondrial membrane lipid metabolism regulator OPA3)
- RBM12 (RNA binding motif protein 12)
- TAF12 (TATA-box binding protein associated factor 12)
- TAF9 (TATA-box binding protein associated factor 9)
- PM20D2 (peptidase M20 domain containing 2)
- AHNAK2 (AHNAK nucleoprotein 2)
- VPS35 (VPS35 retromer complex component)
- ZFP69 (ZFP69 zinc finger protein)
- SERPINA3 (serpin family A member 3)
- NR1D2 (nuclear receptor subfamily 1 group D member 2)
- CERS2 (ceramide synthase 2)
